Gene set: YD-8
Species: Homo sapiens
Database: Enrichr library DepMap CRISPR GeneDependency CellLines 2023
Set type: genes whose CRISPR knockout reduces the fitness of a cancer cell line
Resource: https://depmap.org/

Genes (602):
MAPKAP1, CIT, MEAF6, ELMO2, SEPTIN9, ZFP69B, NDST2, COIL, MLX, PIGH, FARS2, RSU1, MRPL18, PARD6B, MRPL14, TRIT1, MRPL16, PPME1, H2AC7, CNIH2, SMIM7, POC1A, BAZ1B, NUP58, MRPL13,
BLTP2, ARF1, SLC10A7, PNISR, TRAF2, POLR1G, ZNF684, TPRKB, KRT33A, COG6, MTRF1L, C9orf78, SEPSECS, RPUSD4, SOCS3, TAFAZZIN, UFL1, UQCRQ, ACSL3, DPM1, YEATS2, RTTN, ERBB3, COG7, IHO1,
VCL, GET1, MRPL28, BRK1, GOLGB1, POTEM, IQCB1, ELOF1, THOC6, FADD, PIGL, MBTD1, RAB3C, VDAC2, KATNB1, PARP14, SLC35A2, NDUFS4, UTP14A, ARF3, NSUN5, MIOS, CHCHD5, VTI1B, NUP35,
F3, TEDC2, TGIF1, MPL, RNF123, RBSN, IMPDH1, MRPS26, VPS53, SETD9, NUMB, GTSE1, UBA5, CTNND1, HUS1, NCKAP1, B3GAT3, MRPL12, INTS14, VEZT, EGR2, CEPT1, RBM18, FLII, EEFSEC,
TIMM8A, TOR2A, EPC2, HACD2, POLQ, MRPL44, BCL6, GAPT, NDUFA8, LLPH, TBC1D10C, EIF5B, HARS2, CCDC142, UNC50, ALG9, WDR73, MRPS25, RILP, RHOA, KGD4, CRAMP1, CRIPT, MAP3K1, HYI,
PXN, GPATCH1, PTBP1, CERS2, FST, ZNF691, DDX28, MGAT1, LSM14A, EARS2, DYNC1LI2, PTPRF, TOMM70, MRPS6, DLG5, MAP3K2, EXT1, LIN54, ALG5, ALG6, UBE4B, STRIP1, UVRAG, TMEM11, PPT1,
PRKCI, GPAT2, CRK, ZNF622, GPBP1, ITGB5, DNAJB12, WDR26, KRTAP5-3, WWTR1, MRPS30, NUDT13, CUL2, RSAD1, DIAPH3, MEN1, RIC8A, UQCC3, DNAJC12, HSD17B12, NACA2, ALG8, LENG1, TLN1, DCPS,
NARS2, MRPL15, DERL2, MTIF2, SLC2A1, SPTSSA, SCYL1, SLC25A38, XYLT2, UBE2S, CBLL1, KIF22, MRPS27, MIX23, CACYBP, MIPEP, ARTN, GANAB, AMY2A, DDX1, ORC3, PRKCSH, TCERG1, PPP1R35, EXOC8,
KRTAP9-6, ADAT2, MARCHF6, SVBP, RANBP3, SLC39A9, GOLGA6B, APC, MRPL17, CTDNEP1, JMJD1C, SETD5, TWNK, LSM12, C19orf25, BRAT1, LEMD2, TM2D1, ARID4B, BCAP31, BRD7, MRPL3, CCDC6, ANKRD49, ZRANB2,
EEF1E1, PDCL3, SLC25A28, ILK, P3H1, IPO5, CFAP57, SCAF11, VPS54, MTERF3, SMG8, UFSP2, ASH2L, BRMS1, RTRAF, SMPD4, C1QBP, COXFA4, PC, SSBP3, NSUN4, ATP13A1, UNC45A, ELAVL1, ZC3H13,
TMEM165, SMARCA4, WARS2, SOWAHC, HECTD1, GGNBP2, GNA13, TBL1XR1, MEMO1, EXT2, PIGW, TXNDC9, EED, NR2C2AP, ASPM, RICTOR, BAP1, CAMSAP2, PEX1, RRAGC, PDS5A, DDN, MYEOV, GMNN, MRPL51,
ARPC2, KLF16, SETD1B, ATP5ME, TRUB2, FRS2, MTX2, CEP131, PTPN1, FZR1, MRPS18B, PDCD6IP, VPS52, NACC1, MPRIP, SLC25A26, TRAF7, DCTN1, DET1, H2BC3, SUZ12, PRDM10, USP18, PIGV, TEFM,
PARS2, COMTD1, CLCC1, ARHGAP11A, MRPS17, MRPL9, CLDN19, LDB1, PSMG1, MRPL24, MRPS7, MRPL58, INTS10, NAA35, YAP1, KIF18B, NRDC, COG5, FGFR1OP2, COG4, ERBB2, IMMT, FERMT2, PMVK, VPS26A,
PRKRIP1, DNAJC13, PIGS, TXNRD1, OST4, HS2ST1, SPTLC2, USE1, C1orf50, CDH2, ACSL4, ATPAF2, RASSF8, MRPL19, ZNF236, TLCD3B, TMEM167A, FAM20B, TM2D2, SFTA2, CAMLG, POFUT4, GADD45GIP1, EPC1, MBTPS2,
GET4, TP53BP2, IDH3A, NCOA4, TUFM, FOSL1, DPM3, UFM1, FAM91A1, MRPL48, MRE11, NAA38, COP1, GFM1, KNTC1, DDX19A, ZNF593, C18ORF21, BCAR3, PRORP, ITGB1, AARS2, DPY30, DOT1L, ATP5MC2,
MARCHF5, NME2, NSMCE2, MIER3, ZFP69, RAB10, UBE2H, CCDC24, HNRNPA1, CCDC30, NRBF2, HTT, PPA2, HK2, ITGAV, RNH1, ODR4, GCN1, PIK3CA, NDUFV1, NCOR1, MAEA, TSEN34, TSC22D2, HMMR,
ATXN10, INPP5A, PLEKHD1, ERMAP, PDE12, B3GALT6, SAFB, VPS29, ZC3HC1, GATAD2A, EXTL3, NME6, CCDC51, MRPL54, GOLGA8N, DERL1, MALL, STT3A, MRPL23, NDST1, PPP6R3, ZSWIM8, LMNA, EZH2, METTL1,
SSR2, TRIB1, KMT2D, EIF4EBP2, BET1, NDE1, KHSRP, ENO1, ARID2, KIFBP, LARS2, POLG2, PKN2, CZIB, VPS36, YME1L1, COG2, TRIM43, MRM2, ACACA, ZFP36L1, LDLRAD1, DMRTB1, ANKRD11, RARS2,
PRAMEF18, TEAD3, WDR5B, SAP130, EFR3A, RMND5A, DNAJA1, TRMT10C, BARD1, RELA, DYRK1A, KDSR, SIRT1, ATXN7L3, KRTCAP2, ATP5PF, PPFIA1, ARHGEF7, SLC35B2, KIFC1, CSH2, LRRC37A2, DPM2, UFC1, ZNHIT1,
PEX6, AURKAIP1, MCMBP, WDR4, AP3B1, NFE2L3, F2R, TRMT61A, HERC4, SNRNP48, BCAR1, FGF19, LEMD3, MRPS15, MRPS2, RBM33, NSMCE1, RAB7A, RAD51B, INHBE, RANBP1, TAPT1, ADAT3, UBE2V1, ZFX,
MRPL40, MRPL20, PDCD5, TUBE1, ARID5B, CDS2, NDUFA13, TROAP, TMSB10, C1D, VPS45, TRMT6, FIS1, SLIRP, HSF1, INTS15, CITED2, CSK, WAC, TOMM7, ATP5MG, KIF14, MRPL46, CNOT9, ATP2C1,
UBIAD1, LAMTOR4, SINHCAF, TAF1D, PHF23, PDS5B, UBB, TEAD1, ATP23, ABI1, THAP5, AUP1, PTK2, RASGRP2, TRIO, MRPS35, MRPS28, HSD17B10, SLMAP, STARD7, PCNX3, ZNRD2, MFSD2A, ADAM11, JMJD6,
MRPL47, QRSL1, STK11, RPRD1B, GOLGA8R, ISYNA1, DDX17, DNLZ, GPI, ZNF143, TECR, SSBP1, GATB, TRAPPC13, ALG10B, POLG, MESD, TACC3, PDCL, CYB5B, CSTA, BRI3, PABIR1, TM2D3, EIPR1,
ANKRD52, WAPL, HNRNPF, TFAP2A, MZT2A, STT3B, FGFR1, PTCD1, CNOT11, C17orf58, PTMS, MOGS, PLK2, PPIH, PTAR1, TUBB4B, RCC1L, JUN, DICER1, CTTN, RRAGA, SEC62, PFDN4, SSX5, PRCC,
KDM8, CFAP144
